S-adenosylmethionine-homocysteine S-methyltransferase activity
Candidozyma auris, Gene Ontology annotations

Catalysis of the reaction: S-adenosyl-L-methionine + L-homocysteine = S-adenosyl-L-homocysteine + L-methionine.

Identifier: GO:0008898
Parent terms: is a S-methyltransferase activity; is a S-adenosylmethionine-dependent methyltransferase activity
Aspect: molecular function
Evidence codes: IEA electronic annotation

Genes annotated directly (2):
- CJI97_000838: enables, IEA
- CJI97_000822: enables, IEA
